ISTMES2
Homo sapiens, Harmonizome dataset DepMap CRISPR Gene Dependency

Pleural Mesothelioma, Epithelioid Type cell line (Cancer Dependency Map)

Link: https://depmap.org/portal/cell_line/ACH-000331
Set type: cell line
Association: gene-cell line associations by sensitivity of cell line to gene knockdown
Measurement: relative cell proliferation

Genes (249):
RABGAP1, ERO1A, POGLUT1, CRB2, DNAJC3, ALG3, RAD23B, GJA1, KDELR2, ALG9, MTMR14, NPC2, TRAM2, RASSF8, SLC10A7, CPQ, HS2ST1, ETAA1, RAD50, ZNF33B, SEL1L, HDAC6, SRC, C5orf34, PALS1,
ZNF33A, PDE10A, COMMD4, CDV3, ALG12, RAG2, RASGEF1A, FABP1, SRD5A3, ICAM2, TFG, SUCO, TM9SF3, ALG6, TAPT1, SLC22A15, SEC11A, RAB2A, SSR3, MPDU1, NGLY1, COMMD3, SLF1, TNKS, SIRAL2,
ANP32D, HMG20A, PPP1CC, CCDC22, WRAP53, PATJ, ATP5MJ, ACOT12, GNB1, TGFBR1, SAR1A, RNF25, DRAM2, AGK, CCDC93, SERP1, JAGN1, DOLPP1, ALG5, HBS1L, VAMP2, DDI2, RB1CC1, NHLH2, DPM1,
GGTLC1, GOLT1B, ZNF141, WASHC3, ALG8, ACTC1, ATG9A, BTBD3, OR13C4, TRAPPC6B, GPR27, CCL16, GIGYF2, GALP, PAK2, OR7G1, EXOC7, ITGB1, DUSP23, EXTL3, SEC62, UBE2E1, IL12RB2, HSPA13, THRAP3,
IL12A, COMMD8, OR51S1, DPM3, CPAP, PRKCSH, DNAJC19, UBE2G2, CEP68, TCF7, SPCS1, OR5D14, TTC14, TP53BP2, FRMD7, DPM2, ZNF697, SLC33A1, APEX2, MCTS1, RFFL, EXT1, DERL2, AUP1, CAB39,
SAMD9L, B3GAT3, OR51I2, VWA8, FRG2C, TMEM41B, PRDX1, TUT7, MYADM, NUSAP1, MT1H, ATXN7L3B, NAT1, PQBP1, UBXN1, EIF4H, SALL3, SERF2, SYT6, CHST6, ANKFN1, ATAD5, EXT2, FTMT, OR1Q1,
PIGW, DSCC1, NSRP1, AKIRIN1, DNAJB11, FTSJ1, EVI5L, CYP4F2, TMEM273, UBB, RFESD, OR7A5, SFTPD, UBALD1, ABRAXAS1, BMF, OR51L1, PTGDR2, ALG10, PSPN, SPRING1, ZBTB7A, GJD2, SLC17A8, CMIP,
XPA, WASF2, OGFOD1, OR5J2, PI4KB, ZNF208, PIGU, MARK2, ARSG, PERP, TMEM14A, SLC22A12, WDR59, ALG10B, ATP13A1, LCE3C, USP48, ARMC5, TXNDC9, FAM120A, POLE3, PIP, ATP2B2, XRCC1, GUCA2A,
PCNP, RRAGC, NPC1, MAEA, MKRN3, ZNHIT1, FOXB2, IYD, ELN, DOLK, TMEM131, PIK3R4, STT3A, RAMP2, DPPA2, TUBD1, ASNSD1, ATAD3B, MMP15, HSD17B12, PRKAR1A, UBE2D2, CCND3, CLEC16A, ATF5,
PFDN4, OR10A4, FRAT2, ARHGEF7, YTHDF2, EIF2A, SCGB1D1, FAM162B, COG2, ADRA2B, COMMD10, SLC46A2, MANF, OR5T3, ZNF468, DNAJB9, TMEM220, YLPM1, UFC1, USP3, TRMT61A, YEATS2, FAM171A2, LCE4A
